Organism: Macaca mulatta
Source: Gene Ontology annotations
Aspect: biological process
Evidence codes: IBA biological aspect of ancestor; IEA electronic annotation; ISS sequence or structural similarity

Genes annotated directly (6):
- DPP6 (dipeptidyl peptidase like 6): involved in, IEA; IBA
- KCNAB2 (potassium voltage-gated channel subfamily A regulatory beta subunit 2): involved in, IEA; IBA
- KCNIP1 (potassium voltage-gated channel interacting protein 1): involved in, IBA; IEA
- KCNIP2 (potassium voltage-gated channel interacting protein 2): involved in, IBA; IEA
- KCNIP4 (potassium voltage-gated channel interacting protein 4): involved in, IBA; IEA
- KCNS1 (potassium voltage-gated channel modifier subfamily S member 1): involved in, IEA; ISS

Genes annotated directly: involved in, IEA (11):
- KCNG3 (potassium voltage-gated channel modifier subfamily G member 3)
- KCNE5 (potassium voltage-gated channel subfamily E regulatory subunit 5)
- YWHAE (tyrosine 3-monooxygenase/tryptophan 5-monooxygenase activation protein epsilon)
- KCNH2 (potassium voltage-gated channel subfamily H member 2)
- MRPS6 (mitochondrial ribosomal protein S6)
- KCNS2 (potassium voltage-gated channel modifier subfamily S member 2)
- KCNG4 (potassium voltage-gated channel modifier subfamily G member 4)
- OXSR1 (oxidative stress responsive kinase 1)
- STK39 (serine/threonine kinase 39)
- CACNA1D (calcium voltage-gated channel subunit alpha1 D)
- GNB2 (G protein subunit beta 2)

Genes annotated directly: involved in, IBA (4):
KCNIP3, TRAPPC1, LOC114669762, DPP10

Further genes annotated to more specific terms (18):
AKAP6, AMIGO1, ATP1B1, ATP1B2, ATP1B3, DLG1, FHL1, FLNA, KCNE3, KCNQ1, NEDD4, NEDD4L, NPPA, WNK1, WNK2, WNK3, WNK4, WWP2

GO term: regulation of potassium ion transmembrane transport
Any process that modulates the frequency, rate or extent of potassium ion transmembrane transport.
Identifier: GO:1901379
Synonyms: regulation of potassium ion membrane transport
Parent terms: is a regulation of potassium ion transport; is a regulation of monoatomic cation transmembrane transport
Regulates: regulates potassium ion transmembrane transport
Child terms with annotated genes: negative regulation of potassium ion transmembrane transport (6); positive regulation of potassium ion transmembrane transport (16); regulation of potassium ion import (8); regulation of potassium ion export across plasma membrane (10)
